SW 982
Homo sapiens, Harmonizome dataset Klijn et al., Nat. Biotechnol., 2015 Cell Line Gene CNV Profiles

disease: synovial sarcoma (Cell Line Ontology, CLO_0009206)

Set type: cell line
Association: gene-cell line associations by copy number variation of gene across cell lines
Measurement: copy number variation by microarray

High copy number (862):
MAST4, TMEM232, MIR548F3, HOMER1, MAST4-AS1, SLC25A46, CD180, ASB5, HTR1A, LOC100505811, POC5, POLK, CERT1, FER, HMGCR, ANKDD1B, TMEM161B, TMEM161B-DT, GPM6A, SPATA4, WDR17, ATP6AP1L, RPS23, JMY, PTCD2,
PAM, RASA1, MRPS27, TNPO1, MIR4804, MIR9-2, MIR9-2HG, PIK3R1, SSBP2, LOX, SRFBP1, SREK1, NPY4R, ERBIN, FLJ46010, TENT2, SPCS3, FAM174A, XRCC4, RAB9BP1, AP3B1, TMEM167A, SCARNA18, CCNH, PPIP5K2,
ANKRD31, GIN1, ZNF366, CMYA5, F2RL2, ATG10, PART1, PRSS35, EPB41L4A, SV2C, MEF2C, LHFPL2, LINC00992, SNAP91, IQGAP2, MIR3660, DTWD2, MTRNR2L2, DHFR, CDY1, CSPG4P1Y, TTTY4C, DAZ4, GOLGA2P3Y, TTTY3,
BPY2C, DAZ3, TTTY17C, GOLGA2P2Y, TTTY4B, BPY2B, CDY1B, TTTY3B, TTTY17B, RNF180, MIR582, LOC728093, GTF2H2B, GUSBP15, SMN2, SERF1A, SERF1B, GUSBP3, LOC100653061, GTF2H2C, SMA4, SMN1, NAIP, LOC100272216, GUSBP9,
GTF2H2C_2, GTF2H2, LOC647859, LOC100303749, MIR548P, MSH3, ZNF474, PMCHL2, ST8SIA4, DEPDC1B, FBXL17, NREP-AS1, LINC00842, OCLN, FOXD1, SGTB, RGS7BP, LRRC70, SLC30A5, PDE4D, MACIR, CWC27, ZCCHC9, CKMT2-AS1, ACOT12,
MIR1244-2, CKMT2, MIR4280, IPO11, ANKRD34B, SCAMP1, SCAMP1-AS1, FAM151B, ZFYVE16, NREP, WDR41, MAP1B, SERINC5, BTF3, TRIM23, RGMB-AS1, RGMB, CAMK4, FAM169A, TRAPPC13, TSLP, WDR36, STARD4, PPWD1, HNRNPA1P33,
THBS4, NCRUPAR, CENPK, F2R, STARD4-AS1, LOC100133050, BHMT, COX7C, SNORD138, SHISAL2B, FCHO2, SREK1IP1, VCAN, NSA2, CCNB1, DIMT1, ADAMTS6, LOC100505841, NBPF22P, GFM2, GCNT4, DMXL1, MIR5706, PRR16, CENPH,
CDK7, KGD4, NR2F1-AS1, CCDC125, EPB41L4A-AS2, TAF9, F2RL1, RAD17, ZSWIM6, POLR3G, MBLAC2, BDP1, CETN3, MCTP1, PJA2, ENC1, MARVELD2, TBCA, MTX3, MIR2277, OTP, SLCO6A1, COMMD8, S100Z, NFXL1,
CRHBP, SNORA47, ZBED3, CNGA1, AGGF1, UTP15, MIR4803, FTMT, ANKRA2, ARB2A, LYSMD3, OCIAD2, SLF1, RASGRF2, ZBED3-AS1, COMMD10, ARHGEF28, BHMT2, HEXB, KIAA0825, NR2F1, SKIC3, NDUFAF2, NLN, ARSK,
MAP3K1, PDE8B, APC, KIF2A, MAN2A1, CORIN, CRSP8P, DMGDH, SRP19, MCCC2, ARSB, ERCC8, POU5F2, ELOVL7, SLCO4C1, FAM81B, ADGRV1, SMIM15, ZAR1, SLC10A4, ADAMTS2, KCNN2, CHD1, FRYL, EPB41L4A-AS1,
SNORA13, LINC01023, TMEM174, MCC, OCIAD1, CWH43, MIR3977, EFNA5, GPR150, NUDT12, SPZ1, LOC644936, DCP2, LOC100289230, NIPAL1, REEP5, EDIL3, LOC100505878, ARRDC3-AS1, HAPLN1, TMEM171, YTHDC2, LINC03122, SETD9, LOC100506526,
PCSK1, ATP10D, TICAM2, TMED7-TICAM2, TMED7, AP3S1, RFESD, LVRN, GRM6, SPATA9, LOC729040, LNPEP, RBM22, SLC38A9, TXK, PGGT1B, TRIM36, CDO1, ATG12, DCTN4, CARTPT, FEM1C, ERAP2, FBXO38, TTTY17A,
BPY2, TTTY6, RBMY1J, TTTY4, DAZ2, PRY, DAZ1, DDX4, LOC100289673, GRIA1, ARRDC3, CCDC112, SGCD, SEMA6A, GABRG2, ARL14EPL, LUCAT1, SLAIN2, TSSK1B, SPINK9, SPINK7, PPP1R2B, MIER3, DHX29, MYOZ3,
LINC01554, IL31RA, FLJ31104, LIX1, LOC100509780, LOC100129233, ELL2, IL6ST, ISL1, SMIM3, CAST, PPP2R2B, TEC, GZMA, LOC642366, SPINK13, RIOK2, TUBA8, MIR583, ERAP1, PLPP1, IRGM, GZMK, MTREX, CLK4,
ESM1, TNFAIP8, ANKRD55, HMGXB3, MIR5687, RNF138P1, GABRA1, TIMD4, HTR4, GLRX, RHOBTB3, ZNF300, SYNPO, JAKMIP2-AS1, CSF1R, CDC20B, HAVCR1, CCNO, MCIDAS, GPX8, MIR449C, MIR449A, MIR449B, TCOF1, JAKMIP2,
TENM2, MRNIP, ZNF454, SPINK6, TBC1D9B, MAML1, GABRB2, HAVCR2, MGAT4B, GPBP1, FAM170A, GABRA6, PPARGC1B, ACTBL2, NDST1, ZNF354C, CD74, SQSTM1, ARL15, SPINK5, NIPAL4, PEX26, TIGD6, EBF1, ZNF300P1,
ADRB2, RPS14, ADAM19, ZNF879, LTC4S, MIR1229, PRELID2, TTC1, NMUR2, FAXDC2, MIR378H, CNOT8, GEMIN5, GARIN3, MED7, FAM114A2, PDE6A, ZFP2, PPP2R2B-IT1, GALNT10, HSD17B4, GPX3, SPINK1, DPYSL3, LARP1,
SPINK14, ABLIM3, MIR581, TNIP1, MIR4459, MRPL22, MFAP3, SLC26A2, CYFIP2, MIR1294, ITK, GPR151, LOC644762, ADRA1B, TCERG1, ZNF354A, RAB3C, ZNF354B, PWWP2A, LOC100287592, GAPT, PLK2, POU4F3, DOCK2, PDGFRB,
C5orf52, STK10, AFAP1L1, SOX30, CDX1, PARP8, SLC36A1, RBM27, C5orf46, NSG2, SPDL1, CANX, FNDC9, LOC255187, MIR584, SH3TC2, SLC6A7, SH3RF2, SCGB3A2, FAT2, MIR648, ATP10B, LCP2, C5orf58, UBTD2,
MIR548AE2, KIF4B, ARSI, SNORA74B, LARS1, ATP6V0E1, WWC1, CLINT1, SAP30L-AS1, EMB, GRXCR2, FLJ41941, ATOX1, SNX18, HAND1, SAP30L, NPM1, MIR3912, LOC100652931, RPL26L1, SLC36A2, SLC36A3, LINC01366, PLAC8L1, CAMK2A,
MIR218-2, EFCAB9, LOC728145, TLX3, GLRA1, FABP6, LOC100652758, G3BP1, CBY3, MIR378A, MIR585, C5orf47, LOC100128059, SH3PXD2B, LSM11, HRH2, THG1L, CREBRF, STK32A, LOC100268168, BNIP1, FBXW11, MIR103B1, MIR103A1, PANK3,
STC2, CCDC69, ERGIC1, SPATA31J1, GM2A, ANXA6, MIR1303, CSNK1A1, KCNMB1, MIR4634, RMND5B, INSYN2B, NHP2, LOC285629, CCNJL, CPEB4, CARMN, LINC01187, GRPEL2, HSPB3, FBLL1, RARS1, ARHGEF37, MSX2, MIR143,
MIR145, NKX2-5, DBN1, RNF130, FGF18, MIR146A, MIR3142, GMCL2, RANBP17, B4GALT7, DDX41, IL17B, PCYOX1L, DOK3, PDLIM7, HMMR, TMED9, FAM193B, USP18, NUDCD2, CCNG1, MAT2B, MGAT1, MOCS2, LOC728554,
PHYKPL, PRR7, LOC257396, LOC100128340, OR2Y1, NDUFS4, LOC100133106, SMIM23, LOC202181, MIR3141, MIR378E, FLT4, FAM25BP, ANXA8L1, FLJ16171, SPARC, BOD1, LOC285593, HNRNPAB, MIR340, UNC5A, PRR7-AS1, SLC34A1, PFN3, F12,
GRK6, FAM153A, GABRP, PTTG1, THOC3, LOC100128482, MIR5003, NEURL1B, PROP1, GPRIN1, ITGA1, FAF2, SFXN1, CLTB, FAM153B, ITGA2, PELO, RNF44, RGS14, HIGD2A, NOP16, C1QTNF2, EIF4E1B, FOXI1, TTTY5,
RBMY2FP, N4BP3, IL12B, TTTY11, ARL10, HK3, LOC285627, SLU7, CDHR2, LOC100507387, UBLCP1, MXD3, SNCB, LOC285626, RNF145, CPLX2, MIR4281, PRELID1, FAM153CP, LMAN2, LOC643201, RAB24, MIR1271, FST, HNRNPH1,
LINC00847, HEIH, ZBED8, SIMC1, KIAA1191, NSD1, SCGB3A1, CNOT6, DRD1, RBMY1E, RBMY1D, PRY2, TTTY6B, RBMY1F, LOC100509646, SHLD2P3, ZFP62, DUSP1, TSPAN17, RUFY1, FGFR4, GFPT2, ZNF346, RASGEF1C, UIMC1,
MAPK9, TRIM7, LOC100507546, MICAL3, SNORD95, RACK1, SNORD96A, MIR4638, TRIM41, OR2V2, ANTXRL, TRIM52, OR4F3, TRIM52-AS1, LOC100132062, GGTLC1, SYNDIG1, OR2V1, MACROD2, BTNL9, LOC283914, MACROD2-AS1, POTEG, SLC24A3, LOC100130264,
RRBP1, FLJ33581, STK35, LOC100653245, APMAP, ACSS1, SLC4A11, RPS10P7, SEC23B, ITPA, DNAAF9, MGME1, PAX1, RALGAPA2, SMIM26, CST7, DSTN, OVOL2, BANF2, KIZ, SNX5, SNORD17, DDRGK1, PDYN, CD93,
DTD1, SERTAD4-AS1, SERTAD4, ENTPD6, DZANK1, LZTS3, VSX1, RBBP9, LOC284798, LOC100270804, LINC00652, POLR3F, MIR3192, FASTKD5, SIRPA, CST9, CSRP1, CST9L, LINC00656, UBOX5, PLCB4, CST3, LINC01431, NXT1, CST2,
FAM182B, UBOX5-AS1, GZF1, LOC100653149, OR11H2, POTEM, DUXAP9, SCP2D1, RBMY2EP, CDS2, CST11, CSTL1, PCNA-AS1, PCNA, PARP1, SCP2D1-AS1, NAPB, MAVS, CDC25B, PYGB, LOC388780, SPEF1, CENPB, CST5, LINC00538,
TMEM230, SMOX, TTTY23, TGM6, CST13P, PANK2, LOC100505664, MIR5008, MIR5191, WNT9A, KAT14, RPL21P28, CST8, SLC23A2, LOC100289308, CST1, LINC00851, CST4, RBMY1A1, RBMY1B, MIR103B2, MIR103A2, PET117, LAMP5, ATRN,
NINL, MIR3122, NKX2-2, BTBD3, PCSK2, PRND, TGM3, PSMF1, SNRPB, ZNF133, ABHD12, RSPO4, RASSF2, TMEM74B, SNORD119, NANP, PRNT, TRMT6, PTPRA, THBD, AP5S1, ADRA1D, ADISSP, RNF24, LINC00654,
NAA20, PCED1A, LINC00658, VPS16, CSNK2A1, ZNF337, LOC100289473, LOC643406, BFSP1, AVP, TBC1D20, C20orf202, HSPA12B, LINC01433, NOP56, SLC52A3, FAM110A, FLRT3, INSM1, SNORD86, IDH3B, SNORD57, SNORA51, SNORD110, SNORD56,
NLRP3, ZCCHC3, SRXN1, SCRT2, LINC00687, CRNKL1, MCM8, LOC100287166, SSTR4, CHGB, NRSN2-AS1, SOX12

Low copy number (97):
LINC00583 LINC01235 NFIB MPDZ LURAP1L ZDHHC21 RFX3 SMARCA2 GLIS3-AS1 DSERG1 PTPRD TYRP1 DMRT2 DMRT3 DMRT1 KANK1 DOCK8 MAP2K6 DOCK8-AS1 ABCA5 MIR4287 SCARA5 DPYSL2 PTK2B CHRNA2
ELAVL2 EPHX2 PNOC STMN4 ZNF395 TRIM35 TEKT4P2 MIR3687-1 MIR3648-1 CLU NUGGC LINC02209 MIR3148 LINC01239 EXTL3 DCTN6 MBOAT4 INTS9 LINC00589 DUSP4 GSR UBXN8 SCARA3 LEPROTL1 GTF2E2
RBPMS ELP3 SARAF FBXO16 STC1 RBPMS-AS1 DMRTA1 CCDC25 EBF2 KIF13B DOCK5 MIR3622B MIR3622A NEFL SMIM18 FZD3 TEX15 PURG MIR4288 PPP2CB WRN ADRA1A SEMA3D HMBOX1 PNMA2
GBE1 PBK BNIP3L CDCA2 PPP2R2A GNRH1 TTC39B KCTD9 MIR548H4 NEFM ESCO2 SNAPC3 VLDLR VLDLR-AS1 FREM1 CER1 KCNV2 LOC389705 PSIP1 ADAM7 ADAMDEC1 ADAM28
